cytoplasmic lattice
Macaca mulatta, Gene Ontology annotations

Fibrous structures of the mammalian ooplasm that store ribosomes and maternal proteins in insoluble form to prevent their degradation, activation and nuclear transfer.

Identifier: GO:0140095
Parent terms: is a intracellular membraneless organelle; part of ooplasm
Aspect: cellular component
Evidence codes: IEA electronic annotation; ISS sequence or structural similarity

Genes annotated directly (3):
- PADI6 (peptidyl arginine deiminase 6): is active in, IEA | located in, IEA
- KHDC3L (KH domain containing 3 like, subcortical maternal complex member): is active in, ISS
- TLE6 (TLE family member 6, subcortical maternal complex member): is active in, IEA | located in, IEA
